# Acetaminophen Action Pathway

Organism: Rattus norvegicus
Source: SMPDB, Enrichment Map gene sets
Note: members projected from human orthologs

Genes (25):
Ltc4s, Ptges, Alox5, Tbxas1, Cyp4f18, Cyp4f4, Gpx1, Akr1c3, Cbr1, Alox12b, Ptgds, Prxl2b, Lta4h, Alox15b, Alox15, Cyp2e1, Ephx2, Ptgs2, Ptgs1, Alox12, Ptgis, Cyp2j4, Cyp2b2, Cyp2u1, Cyp4f17

Identifier: SMP0000710
